Relations of Homo sapiens RNF31 in curated interaction databases, through Pathway Commons

RNF31 interacts with ACTB (BioGRID) [PMID 27545878]; ACTBL2 (IntAct/BioGRID) [PMID 28514442, 33961781]; ACVRL1 (BioGRID) [PMID 34157307]; ADAMTSL4 (BioGRID) [PMID 27545878]; ADRM1 (BioGRID) [PMID 27545878]; AFG3L2 (BioGRID) [PMID 27545878]; AGO2 (BioGRID) [PMID 34518544]; AGRN (BioGRID) [PMID 29872149]; AJUBA (BioGRID) [PMID 33961781]; AKAP8L (BioGRID) [PMID 24726327, 27545878]; AKNA (BioGRID) [PMID 27545878]; ALYREF (BioGRID) [PMID 27545878]; AMBRA1 (BioGRID) [PMID 27545878]; APC (BioGRID) [PMID 27545878]; APOOL (BioGRID) [PMID 27545878]; AR (BioGRID) [PMID 32814769]; ARHGEF10 (IntAct/BioGRID) [PMID 26186194, 28514442]; ARHGEF2 (BioGRID) [PMID 27545878]; ATAD3A (BioGRID) [PMID 27545878]; ATG13 (BioGRID) [PMID 32543267]; ATN1 (IntAct/BioGRID/HPRD) [PMID 16713569]; ATP2A1 (BioGRID) [PMID 27545878]; ATXN1 (IntAct/BioGRID/HPRD) [PMID 16713569, 32814053]; ATXN2L (BioGRID) [PMID 27545878]; ATXN3 (IntAct) [PMID 32814053].
RNF31 interacts with ATXN7 (IntAct/BioGRID) [PMID 21078624]; AZI2 (BioGRID) [PMID 21903422]; B4GALT2 (BioGRID) [PMID 33961781]; BAG2 (BioGRID) [PMID 27545878]; BCL10 (BioGRID) [PMID 27777308]; BCLAF1 (BioGRID) [PMID 27545878]; BIRC2 (IntAct/BioGRID) [PMID 23524849, 24726327, 27545878, 30561431]; BIRC3 (IntAct/BioGRID) [PMID 23524849]; BTF3L4 (BioGRID) [PMID 33961781]; C9orf163 (BioGRID) [PMID 33961781]; CAD (BioGRID) [PMID 27545878]; CALCOCO2 (BioGRID) [PMID 33815386]; CALML5 (BioGRID) [PMID 27545878]; CALU (BioGRID) [PMID 27545878]; CAPN7 (BioGRID) [PMID 27545878]; CARD11 (BioGRID) [PMID 27777308, 33329596]; CARD6 (BioGRID) [PMID 27545878]; CARTPT (BioGRID) [PMID 33961781]; CASP1 (BioGRID) [PMID 32122970]; CASP6 (BioGRID) [PMID 32122970]; CASP8 (BioGRID) [PMID 32122970]; CCDC14 (BioGRID) [PMID 24726327]; CCDC24 (IntAct/BioGRID) [PMID 25416956, 29892012]; CCNF (BioGRID) [PMID 36114006]; CCNT1 (BioGRID) [PMID 27545878].
RNF31 interacts with CCT3 (BioGRID) [PMID 27545878]; CCT5 (BioGRID) [PMID 27545878]; CCT6A (BioGRID) [PMID 27545878]; CCT8 (BioGRID) [PMID 27545878]; CD40 (BioGRID) [PMID 20614026]; CD82 (IntAct/BioGRID) [PMID 30561431]; CDC34 (BioGRID) [PMID 30017913]; CDC37 (BioGRID) [PMID 27545878]; CDC42BPG (BioGRID) [PMID 27545878]; CEP170 (BioGRID) [PMID 27545878]; CEP44 (BioGRID) [PMID 27545878]; CFLAR (BioGRID) [PMID 30361438]; CHMP1A (BioGRID) [PMID 33961781]; CHTOP (BioGRID) [PMID 27545878]; CHUK (DIP) [PMID 21455180]; CIAO2A (BioGRID) [PMID 33961781]; CLINT1 (BioGRID) [PMID 27545878]; CNBP (BioGRID) [PMID 27545878]; COPB2 (BioGRID) [PMID 27545878]; CPSF2 (BioGRID) [PMID 27545878]; CPSF3 (BioGRID) [PMID 27545878]; CPSF6 (BioGRID) [PMID 27545878]; CTAG2 (BioGRID) [PMID 27545878, 33961781]; CUL3 (BioGRID) [PMID 35563538]; CYLD (BioGRID) [PMID 26670046, 27307491, 27458237, 27545878, 27591049, 28189684].
RNF31 interacts with D2HGDH (BioGRID) [PMID 33961781]; DCD (BioGRID) [PMID 27545878]; DDX17 (BioGRID) [PMID 27545878]; DDX3X (BioGRID) [PMID 27545878]; DNAH8 (IntAct/BioGRID) [PMID 30561431]; DNAJA1 (BioGRID) [PMID 27545878]; DNAJA2 (BioGRID) [PMID 27545878]; DNALI1 (IntAct) [PMID 32814053]; DUSP16 (BioGRID) [PMID 33961781]; EEF1A1 (BioGRID) [PMID 27545878]; EEF1AKMT3 (BioGRID) [PMID 33961781]; EIF1AX (BioGRID) [PMID 33961781]; EIF3J (BioGRID) [PMID 33961781]; EIF4B (BioGRID) [PMID 27545878]; ELAVL1 (BioGRID) [PMID 27545878]; ELP1 (BioGRID) [PMID 27545878]; EMD (BioGRID) [PMID 27545878]; ENDOV (IntAct/BioGRID) [PMID 26186194, 28514442, 33961781]; ENTREP3 (BioGRID) [PMID 33961781]; ERH (BioGRID) [PMID 27545878]; ESR1 (BioGRID) [PMID 24441041]; ESYT2 (BioGRID) [PMID 27545878]; FAF2 (BioGRID) [PMID 27545878]; FAM83D (BioGRID) [PMID 27545878]; FIP1L1 (BioGRID) [PMID 27545878].
RNF31 interacts with FKBPL (IntAct/BioGRID) [PMID 28514442, 33961781]; FLNC (BioGRID) [PMID 27545878]; FOXD4L6 (BioGRID) [PMID 33961781]; FYN (BioGRID) [PMID 33961781]; GALNT9 (BioGRID) [PMID 33961781]; GBP1 (IntAct/BioGRID) [PMID 28514442, 33961781]; GCC2 (BioGRID) [PMID 27545878]; GDI1 (IntAct/BioGRID) [PMID 30561431]; GFI1B (IntAct/BioGRID/HPRD) [PMID 16713569]; GOLGA3 (IntAct/BioGRID) [PMID 27545878, 30561431]; GPX4 (BioGRID) [PMID 36279464]; GTF3C3 (BioGRID) [PMID 27545878]; H1-2 (BioGRID) [PMID 27545878]; H2BC12 (BioGRID) [PMID 27545878]; HDAC6 (BioGRID) [PMID 28319114]; HEMGN (BioGRID) [PMID 27545878]; HM13 (IntAct/BioGRID) [PMID 30561431]; HNF4A (BIND) [PMID 14988562]; HNRNPA1 (BioGRID) [PMID 27545878]; HNRNPA2B1 (BioGRID) [PMID 27545878]; HNRNPCL2 (IntAct/BioGRID) [PMID 30561431]; HNRNPF (BioGRID) [PMID 27545878]; HNRNPH1 (BioGRID) [PMID 27545878]; HNRNPH3 (BioGRID) [PMID 27545878]; HNRNPL (BioGRID) [PMID 27545878].
RNF31 interacts with HNRNPU (BioGRID) [PMID 27545878]; HOOK1 (BioGRID) [PMID 27545878]; HRNR (BioGRID) [PMID 27545878]; HSP90AA1 (BioGRID) [PMID 27545878]; HSP90AB1 (BioGRID) [PMID 27545878]; HSPA1A (BioGRID) [PMID 27545878, 33961781]; HSPA1B (BioGRID) [PMID 27545878, 33961781]; HSPA5 (BioGRID) [PMID 27545878]; HSPA7 (BioGRID) [PMID 27545878, 33961781]; HSPA8 (BioGRID) [PMID 27545878]; HSPA9 (BioGRID) [PMID 27545878]; HSPD1 (BioGRID) [PMID 27545878]; HTT (BioGRID) [PMID 30886048]; ICAM5 (IntAct) [PMID 32814053]; IGF2BP1 (BioGRID) [PMID 27545878]; IGF2BP3 (BioGRID) [PMID 27545878]; IKBKB (DIP) [PMID 21455180]; IKBKG (IntAct/DIP/BioGRID) [PMID 19675569, 21455180, 21811235, 23032186, 23032187, 23732909 and 12 more]; INF2 (BioGRID) [PMID 33961781]; INTS12 (BioGRID) [PMID 33961781]; IQCF2 (BioGRID) [PMID 33961781]; IQCN (IntAct/BioGRID) [PMID 28514442, 33961781]; IQSEC1 (BioGRID) [PMID 27545878]; IRAK1 (BioGRID) [PMID 24491438]; IRF7 (BioGRID) [PMID 27903798].
RNF31 interacts with IVNS1ABP (BioGRID) [PMID 27545878]; KHDRBS1 (BioGRID) [PMID 27545878]; KIF11 (BioGRID) [PMID 27545878]; KIF1A (IntAct/BioGRID) [PMID 24722188]; KLF11 (IntAct) [PMID 32814053]; KRT1 (BioGRID) [PMID 27545878]; KRT10 (BioGRID) [PMID 27545878]; KRT14 (BioGRID) [PMID 27545878]; KRT16 (BioGRID) [PMID 27545878]; KRT18 (BioGRID) [PMID 27545878]; KRT19 (BioGRID) [PMID 27545878]; KRT2 (BioGRID) [PMID 27545878]; KRT5 (BioGRID) [PMID 27545878]; KRT6A (BioGRID) [PMID 27545878]; KRT8 (BioGRID) [PMID 27545878]; KRT9 (BioGRID) [PMID 27545878]; KRTAP9-2 (IntAct/BioGRID) [PMID 25416956, 29892012]; LARP1 (BioGRID) [PMID 27545878]; LDLRAD4 (IntAct/BioGRID) [PMID 26186194, 28514442, 33961781]; LIPF (IntAct/BioGRID) [PMID 26186194, 28514442, 33961781]; LMO2 (IntAct/BioGRID) [PMID 28514442, 33961781]; LOXL4 (BioGRID) [PMID 33961781]; LTBP1 (BioGRID) [PMID 27545878]; LTBR (IntAct/BioGRID) [PMID 26186194, 28514442, 33961781]; LZTS3 (BioGRID) [PMID 27545878].
RNF31 interacts with MAGOHB (BioGRID) [PMID 33961781]; MAIP1 (BioGRID) [PMID 27545878]; MALT1 (BioGRID) [PMID 24491438, 33329596]; MAP1B (BioGRID) [PMID 27545878]; MAP3K7 (BioGRID) [PMID 27545878]; MAVS (BioGRID) [PMID 27348524]; MECOM (BioGRID) [PMID 23858473]; METTL15 (BioGRID) [PMID 33961781]; MGA (BioGRID) [PMID 27545878]; MLF2 (BioGRID) [PMID 27545878]; MPP1 (BioGRID) [PMID 27545878]; MRPS12 (BioGRID) [PMID 27545878]; MYC (BioGRID) [PMID 29467282]; MYCBP (BioGRID) [PMID 27545878]; NCL (BioGRID) [PMID 27545878]; NDUFA8 (BioGRID) [PMID 24726327]; NOD2 (IntAct/BioGRID) [PMID 22607974, 23818254, 26670046, 27545878]; NOS3 (IntAct/BioGRID) [PMID 21163940]; NPAS1 (BioGRID) [PMID 33961781]; NPM1 (BioGRID) [PMID 27545878]; NPRL2 (BioGRID) [PMID 33961781]; NR0B1 (BioGRID) [PMID 19237537]; NR0B2 (BioGRID) [PMID 19237537]; NTRK1 (BioGRID) [PMID 25921289]; NUDT21 (BioGRID) [PMID 27545878].
RNF31 interacts with NUP214 (BioGRID) [PMID 27545878]; NUP58 (IntAct) [PMID 32814053]; OBI1 (BioGRID) [PMID 27545878]; OPTN (BioGRID) [PMID 31723608]; OTUD4 (BioGRID) [PMID 27545878]; OTULIN (BioGRID) [PMID 23708998, 24726323, 24726327, 26670046, 27307491, 27458237 and 13 more]; OTULINL (BioGRID) [PMID 31056421]; PABPC1 (BioGRID) [PMID 27545878]; PABPN1 (BioGRID) [PMID 27545878]; PACRG (BioGRID) [PMID 32019898]; PCBP1 (BioGRID) [PMID 27545878]; PCM1 (BioGRID) [PMID 27545878]; PDLIM7 (BioGRID) [PMID 27545878, 27903798]; PFKL (BioGRID) [PMID 27545878]; PGAM5 (BioGRID) [PMID 27545878]; PIKFYVE (BioGRID) [PMID 27545878]; PINK1 (BioGRID) [PMID 36398858]; PITX1 (IntAct/BioGRID) [PMID 24722188]; PKP2 (BioGRID) [PMID 27545878]; PKP3 (BioGRID) [PMID 27545878]; PLBD1 (BioGRID) [PMID 33961781]; PLCB3 (BioGRID) [PMID 33961781]; PLEKHA5 (BioGRID) [PMID 27545878]; PNKD (BioGRID) [PMID 27545878]; PNN (BioGRID) [PMID 27545878].
RNF31 interacts with POF1B (BioGRID) [PMID 27545878]; PPARD (IntAct/BioGRID) [PMID 26186194, 28514442, 33961781]; PPIL3 (BioGRID) [PMID 30348973]; PPM1B (BioGRID) [PMID 27545878]; PREB (BioGRID) [PMID 27545878]; PRIM1 (IntAct/BioGRID) [PMID 28514442, 33961781]; PRIM2 (IntAct/BioGRID) [PMID 28514442, 33961781]; PRKCA (BioGRID) [PMID 25118570]; PRKCB (BioGRID) [PMID 17069764]; PRKN (BioGRID) [PMID 27348524]; PRPF40A (BioGRID) [PMID 27545878]; PRPF8 (BioGRID) [PMID 27545878]; PRPS1 (BioGRID) [PMID 27545878]; PRSS1 (BioGRID) [PMID 27545878]; PSG11 (BioGRID) [PMID 33961781]; PSMA3 (BioGRID) [PMID 27545878]; PSMC4 (BioGRID) [PMID 27545878]; PTEN (BioGRID) [PMID 36192478]; RABGEF1 (IntAct/BioGRID) [PMID 28514442, 33961781]; RANBP2 (BioGRID) [PMID 27545878]; RARA (BioGRID) [PMID 27545878]; RBCK1 (IntAct/DIP/BioGRID/HPRD) [PMID 17006537, 17069764, 20005846, 21455180, 21455181, 22430200 and 28 more]; RBM14 (BioGRID) [PMID 27545878]; RBM25 (BioGRID) [PMID 27545878]; RBMX (BioGRID) [PMID 27545878].
RNF31 interacts with REEP5 (IntAct/BioGRID) [PMID 30561431]; RET (BioGRID) [PMID 27545878]; RFWD3 (BioGRID) [PMID 27545878]; RHOXF2 (BioGRID) [PMID 27545878]; RIGI (BioGRID) [PMID 21292167, 32513696]; RIOK1 (BioGRID) [PMID 27545878]; RIPK1 (DIP/BioGRID) [PMID 23955153, 26670046, 29955050]; RIPK2 (BioGRID) [PMID 22607974]; RNGTT (BioGRID) [PMID 27545878]; RPL13 (BioGRID) [PMID 27545878]; RPL15 (BioGRID) [PMID 27545878]; RPL23 (BioGRID) [PMID 27545878]; RPL23A (BioGRID) [PMID 27545878]; RPL26 (BioGRID) [PMID 27545878]; RPL27 (BioGRID) [PMID 27545878]; RPL29 (BioGRID) [PMID 27545878]; RPL34 (BioGRID) [PMID 27545878]; RPL35 (BioGRID) [PMID 27545878]; RPL38 (BioGRID) [PMID 27545878]; RPL39 (BioGRID) [PMID 27545878]; RPS10 (BioGRID) [PMID 27545878]; RPS12 (BioGRID) [PMID 27545878]; RPS14 (BioGRID) [PMID 27545878]; RPS16 (BioGRID) [PMID 27545878]; RPS17 (BioGRID) [PMID 27545878].
RNF31 interacts with RPS18 (BioGRID) [PMID 27545878]; RPS19 (BioGRID) [PMID 27545878]; RPS20 (BioGRID) [PMID 27545878]; RPS23 (BioGRID) [PMID 27545878]; RPS25 (BioGRID) [PMID 27545878]; RPS27 (BioGRID) [PMID 27545878]; RPS27A (IntAct/DIP) [PMID 21455181, 22158122, 24141947]; RPS27L (BioGRID) [PMID 27545878]; RPS29 (BioGRID) [PMID 27545878]; RPS3 (BioGRID) [PMID 27545878]; RTN3 (IntAct/BioGRID) [PMID 30561431]; SAV1 (IntAct) [PMID 22570112]; SEC16A (BioGRID) [PMID 27545878]; SEPTIN2 (BioGRID) [PMID 28319114]; SERBP1 (BioGRID) [PMID 27545878]; SF3B3 (BioGRID) [PMID 33961781]; SHARPIN (IntAct/DIP/BioGRID) [PMID 21455180, 21455181, 22158122, 22791023, 23032186, 23104095 and 27 more]; SHFL (BioGRID) [PMID 33961781]; SLC16A1 (BioGRID) [PMID 27545878]; SLC25A1 (BioGRID) [PMID 27545878]; SLC25A10 (BioGRID) [PMID 27545878]; SLC25A13 (BioGRID) [PMID 27545878]; SLC25A5 (BioGRID) [PMID 27545878]; SLC25A6 (BioGRID) [PMID 27545878]; SLC30A9 (BioGRID) [PMID 27545878].
RNF31 interacts with SMAD3 (IntAct/BioGRID) [PMID 21988832]; SNRPC (IntAct/BioGRID) [PMID 25416956]; SNRPF (BioGRID) [PMID 27545878]; SNTG2 (IntAct/BioGRID) [PMID 28514442, 33961781]; SNX27 (BioGRID) [PMID 31541095]; SOCS3 (BioGRID) [PMID 21988832]; SP6 (BioGRID) [PMID 27545878]; SPATA2 (BioGRID) [PMID 27307491, 27458237, 27545878, 27591049, 28189684, 36180997 and 1 more]; SPATA2L (BioGRID) [PMID 36180997]; SPG11 (IntAct); SPR (IntAct) [PMID 30561431]; SQSTM1 (BioGRID) [PMID 27545878]; SRRM2 (BioGRID) [PMID 27545878]; SRSF1 (BioGRID) [PMID 27545878]; SRSF10 (BioGRID) [PMID 27545878]; SRSF3 (BioGRID) [PMID 27545878]; SRSF4 (BioGRID) [PMID 27545878]; SRSF7 (BioGRID) [PMID 27545878]; SRSF9 (BioGRID) [PMID 27545878]; STAT1 (BioGRID) [PMID 32123171]; STAT3 (BioGRID) [PMID 36660824]; STK38 (BioGRID) [PMID 27545878]; STK4 (BioGRID) [PMID 30901564]; SWSAP1 (BioGRID) [PMID 33961781]; TAB1 (BioGRID) [PMID 27545878].
RNF31 interacts with TAB2 (BioGRID) [PMID 27545878]; TAB3 (BioGRID) [PMID 27545878]; TANC2 (BioGRID) [PMID 27545878]; TBK1 (BioGRID) [PMID 30420664]; TCP1 (BioGRID) [PMID 27545878]; TET2 (BioGRID) [PMID 27545878]; THRAP3 (BioGRID) [PMID 27545878]; TIGAR (BioGRID) [PMID 29650758]; TLE5 (IntAct/BioGRID) [PMID 25416956]; TLR3 (BioGRID) [PMID 27810922]; TNF (IntAct/DIP/BioGRID) [PMID 20005846, 23032186, 23032187, 23732909, 23746843, 23955153 and 12 more]; TNFAIP3 (IntAct/BioGRID) [PMID 23032186, 23032187, 27545878, 30561431, 34416243]; TNFRSF1A (DIP/BioGRID) [PMID 23955153, 26670046, 27552911, 27591049, 30420664]; TNFRSF1B (BioGRID) [PMID 29378181]; TNIP1 (IntAct/BioGRID) [PMID 30561431]; TNRC6A (BioGRID) [PMID 34518544]; TP53 (BioGRID) [PMID 33824292]; TRA2A (BioGRID) [PMID 27545878]; TRA2B (BioGRID) [PMID 27545878]; TRADD (DIP) [PMID 23955153]; TRAF1 (BioGRID) [PMID 21903422, 25996949, 27893701]; TRAF2 (DIP/BioGRID) [PMID 23955153, 24726327, 27545878]; TRAF6 (BioGRID) [PMID 28319114, 36098982]; TRAFD1 (BioGRID) [PMID 27545878]; TRIM25 (BioGRID) [PMID 21292167, 29117863].
RNF31 interacts with TRIM28 (BioGRID) [PMID 27545878]; TRIM33 (BioGRID) [PMID 31753913]; TRIM35 (BioGRID) [PMID 33961781]; TRIM67 (BioGRID) [PMID 36215168]; TRIP6 (BioGRID) [PMID 27545878]; TSSC4 (IntAct/BioGRID) [PMID 25416956]; TUBA1C (BioGRID) [PMID 27545878]; TUBA4A (BioGRID) [PMID 27545878]; TUBB4B (BioGRID) [PMID 27545878]; TUBB6 (BioGRID) [PMID 27545878]; TXN (BioGRID) [PMID 27545878]; UBA52 (IntAct/DIP) [PMID 21455181, 22158122, 24141947]; UBAP2 (BioGRID) [PMID 27545878]; UBB (IntAct/DIP/BioGRID) [PMID 21455181, 22158122, 24141947, 33961781]; UBC (IntAct/DIP/BioGRID) [PMID 17006537, 20005846, 21455180, 21455181, 22158122, 22791023 and 16 more]; UBE2C (BioGRID) [PMID 30017913]; UBE2D1 (BioGRID) [PMID 17006537, 17069764, 27312108, 29311602, 30017913]; UBE2D2 (IntAct/DIP/BioGRID) [PMID 17006537, 26789245, 29643511, 30017913]; UBE2D3 (BioGRID) [PMID 17006537, 21292167, 21455180, 29246782, 30017913, 32246052 and 4 more]; UBE2D4 (BioGRID) [PMID 30017913]; UBE2E1 (BioGRID) [PMID 30017913]; UBE2E2 (BioGRID) [PMID 30017913]; UBE2E3 (BioGRID) [PMID 30017913]; UBE2K (BioGRID) [PMID 30017913]; UBE2L3 (BioGRID) [PMID 17006537, 25996949, 27312108, 27545878, 28978479, 29311602 and 5 more].
RNF31 interacts with UBE2O (BioGRID) [PMID 30017913]; UBE2Q1 (BioGRID) [PMID 30017913]; UBE2Q2 (BioGRID) [PMID 30017913]; UBE2R2 (BioGRID) [PMID 30017913]; UBE2T (BioGRID) [PMID 30017913]; UBE2W (BioGRID) [PMID 30017913]; UBL4A (BioGRID) [PMID 27545878]; UBXN6 (BioGRID) [PMID 33961781]; UQCC1 (BioGRID) [PMID 33961781]; VASN (IntAct/BioGRID) [PMID 25416956]; VBP1 (BioGRID) [PMID 27545878]; VCP (BioGRID) [PMID 24726323, 24726327, 27545878]; VDAC1 (BioGRID) [PMID 28319114]; VIM (BioGRID) [PMID 27545878]; VRK1 (BioGRID) [PMID 33961781]; WDR77 (BioGRID) [PMID 27545878]; WRNIP1 (BioGRID) [PMID 24726327]; XRCC5 (BioGRID) [PMID 27545878]; XRCC6 (BioGRID) [PMID 27545878]; XRN2 (BioGRID) [PMID 27545878]; YBX1 (BioGRID) [PMID 27545878]; YTHDC1 (BioGRID) [PMID 27545878]; YWHAE (BioGRID) [PMID 27545878]; YWHAG (BioGRID) [PMID 27545878]; ZBP1 (BioGRID) [PMID 36268590].
RNF31 interacts with ZC3HAV1 (BioGRID) [PMID 27545878]; ZKSCAN4 (BioGRID) [PMID 27545878]; ZNF146 (BioGRID) [PMID 27545878]; ZNF217 (BioGRID) [PMID 27545878]; ZNF24 (BioGRID) [PMID 27545878]; ZNF391 (BioGRID) [PMID 27545878]; ZNF444 (BioGRID) [PMID 33961781]; ZNF785 (IntAct/BioGRID) [PMID 28514442]; ZRANB1 (BioGRID) [PMID 35944360].
RNF31 is in a complex with BIRC3 (CORUM) [PMID 20005846]; CHUK (CORUM) [PMID 20005846]; IKBKB (CORUM) [PMID 20005846]; IKBKG (CORUM) [PMID 20005846]; MAP3K7 (CORUM) [PMID 20005846]; RBCK1 (IntAct/CORUM) [PMID 14681455, 17006537, 19136968, 20005846, 21455180, 33692228]; RIPK1 (CORUM) [PMID 20005846]; SHARPIN (IntAct/CORUM) [PMID 14681455, 17006537, 19136968, 21455180, 33692228]; TAB1 (CORUM) [PMID 20005846]; TAB2 (CORUM) [PMID 20005846]; TNF (CORUM) [PMID 20005846]; TNFRSF1A (CORUM) [PMID 20005846]; TNIP1 (CORUM) [PMID 20005846]; TRADD (CORUM) [PMID 20005846]; TRAF2 (CORUM) [PMID 20005846].